canonical Wnt signaling pathway involved in osteoblast differentiation (GO:0044339)
Homo sapiens, miEAA, GO Annotations indirect mature

microRNAs (88):
hsa-miR-101-3p, hsa-miR-105-5p, hsa-miR-1226-3p, hsa-miR-122b-5p, hsa-miR-124-3p, hsa-miR-1252-5p, hsa-miR-1255b-2-3p, hsa-miR-125a-3p, hsa-miR-1301-3p, hsa-miR-1321, hsa-miR-142-3p, hsa-miR-150-3p, hsa-miR-1537-3p, hsa-miR-155-3p, hsa-miR-155-5p, hsa-miR-181a-5p, hsa-miR-183-3p, hsa-miR-192-5p, hsa-miR-200a-3p, hsa-miR-200a-5p, hsa-miR-204-5p, hsa-miR-2113, hsa-miR-214-3p, hsa-miR-215-5p, hsa-miR-221-3p,
hsa-miR-224-3p, hsa-miR-30a-5p, hsa-miR-31-5p, hsa-miR-3126-5p, hsa-miR-3144-3p, hsa-miR-3162-3p, hsa-miR-320a-3p, hsa-miR-331-3p, hsa-miR-335-5p, hsa-miR-34a-3p, hsa-miR-34a-5p, hsa-miR-34b-5p, hsa-miR-34c-3p, hsa-miR-3665, hsa-miR-3667-3p, hsa-miR-3685, hsa-miR-3688-5p, hsa-miR-370-3p, hsa-miR-372-5p, hsa-miR-375-3p, hsa-miR-3973, hsa-miR-4255, hsa-miR-4474-3p, hsa-miR-4487, hsa-miR-4510,
hsa-miR-4710, hsa-miR-4731-5p, hsa-miR-4739, hsa-miR-4756-5p, hsa-miR-4765, hsa-miR-5010-3p, hsa-miR-506-5p, hsa-miR-512-5p, hsa-miR-520g-3p, hsa-miR-520h, hsa-miR-522-3p, hsa-miR-532-3p, hsa-miR-548l, hsa-miR-5586-3p, hsa-miR-5684, hsa-miR-607, hsa-miR-6077, hsa-miR-6124, hsa-miR-6127, hsa-miR-6129, hsa-miR-6130, hsa-miR-6133, hsa-miR-624-3p, hsa-miR-651-3p, hsa-miR-659-5p,
hsa-miR-6834-5p, hsa-miR-6875-5p, hsa-miR-7106-5p, hsa-miR-7108-5p, hsa-miR-7109-3p, hsa-miR-744-5p, hsa-miR-766-5p, hsa-miR-7849-3p, hsa-miR-7853-5p, hsa-miR-8062, hsa-miR-875-5p, hsa-miR-885-5p, hsa-miR-891a-3p
